Gene set: PMC10151137-TCA-14-1145-s001.docx-0-Supplementary Table 1 Summary Of Selected 100 SNPs In NEUROD1 Target Genes And Response To Chemotherapy And Overall Survival 1 NEUROD1
Species: Homo sapiens
Database: Enrichr library Rummagene transcription factors
Study: PMC10151137
Set type: gene sets mined from supplementary tables of open-access papers
Resource: https://rummagene.com/

Genes (34):
BEND5, FOXG1, SLC8A3, DCC, MYT1, RGS7, EPHB2, KCNK3, TCF15, EPHA8, AKT3, ADCYAP1, KCNQ2, NTN1, GNAO1, INSM1, SEMA6A, ISL2, NEUROD4, OLIG2, CHRNA1, SLC1A7, GABRB2, NHLH1, GRM8,
GRIK4, SEMA6D, SOX11, GABRB3, NTNG2, EBF1, FYN, CHRNA3, SYT1
